Factor: wdr-5.1 (WD repeat-containing protein wdr-5.1)
Species: Caenorhabditis elegans
Database: ChIP-Atlas target genes
Method: ChIP-seq peaks within 1 kb of the transcription start site, averaged over public experiments; at most 1,000 genes are listed

Genes ranked by mean peak score (1000):
C26H9A.3, tasp-1, rnf-113, K01G5.10, C55C3.8, atx-2, ecps-1, spe-48, spgt-1, lin-36, rps-28, Y41D4B.4, set-16, drr-2, trf-2, K05C4.7, Y105C5A.1272, Y105C5A.1268, srh-71, T10D4.6, mek-5, C37A2.8, Y59A8B.24, frm-5.2, npp-8,
C15C6.3, tub-2, scm-1, Y71G12A.5, nbet-1, Y59E9AL.36, vps-39, Y18D10A.4, klp-6, iff-2, F54C9.14, plrg-1, C46F11.4, sre-1, B0495.9, spcs-3, K12H4.6, K12H4.5, K12H4.3, mec-6, tre-1, dad-1, Y80D4G.2, cmtr-1, mlcd-1,
ets-6, T13C5.6, C14F11.7, rpl-35, Y32G9A.2, puf-9, atat-2, unc-85, usp-4, B0284.3, serp-1.1, ztf-3, vps-33.2, sms-2, dnj-8, arr-1, T26E3.4, fld-1, dnj-29, ndua-2, swsn-3, W05H12.4, C01A2.1, Y8A9A.2, W02D3.4,
W02D3.13, rnf-121, C16C10.4, clec-223, sto-4, rpl-3, sre-23, fkb-6, F31D4.2, jhdm-1, apa-2, Y57G11C.8, ntl-2.1, ears-2, uncp-18, tba-1, cox-5B, rpl-15, K11H12.8, K11H12.1, rab-19, Y62E10A.23, Y62E10A.20, F09E5.8, set-25,
C31E10.6, C31E10.5, blos-8, ZK1098.2, vps-25, toe-4, Y39E4B.6, ppm-2, C27C12.4, C27C12.1, Y105C5A.10, trap-3, sec-61.B, drap-1, aagr-3, Y62E10A.3, C04A11.5, frm-7, F55C5.17, set-4, bet-2, spat-3, unc-16, ZK1098.12, tcab-1,
apg-1, rpl-22, lsm-6, ify-1, epg-7, ZK637.4, ZK637.14, C36B1.9, mrps-7, Y57G11C.3, epn-1, mif-4, ipla-6, cpf-2, cbp-1, F58D5.5, nhr-1, pqn-87, C06A1.6, W09C5.12, fbxa-90, efl-1, lin-23, nfya-1, lsd-1,
col-181, let-70, klc-1, atg-7, spc-1, malt-1, ceh-38, F44E7.4, Y62H9A.7, chmp-7, eelo-2, hsp-3, C15H9.5, arf-6, Y116A8C.9, rps-16, mut-15, fib-1, ZK1248.17, H41C03.3, sre-47, cdc-48.1, tos-1, clec-9, pqn-51,
ZC506.1, K11D12.14, mau-2, hsp-60, Y61B8B.3, Y22D7AL.10, wip-1, larp-1, F55A11.6, mdt-19, apb-1, T26E3.5, pir-2, eat-16, sec-15, T02E1.2, C28G1.2, mrck-1, C47G2.4, mrps-28, Y39B6A.43, cnnm-2, R04E5.9, cnk-1, T24B8.3,
zfp-3, srh-89, mrpl-55, F25E5.1, tag-340, nhl-2, glr-6, mrpl-45, Y119D3B.12, atg-3, Y55F3AM.9, zipt-11, rpa-4, miz-1, scpl-3, slc-17.6, uba-5, clec-53, K04F10.7, cye-1, citk-1, ZK643.5, ZK643.2, pbs-5, prx-1,
mgrn-1, mdt-26, ift-43, fut-3, fzr-1, vha-12, fust-1, epc-1, Y111B2A.12, mvk-1, cfim-2, ccdc-47, D1046.2, Y87G2A.18, Y87G2A.1, F11C1.7, unc-115, cox-5A, rbmx-2, C30B5.2, gcy-33, cpr-9, his-66, his-65, his-58,
his-57, his-47, cyp-31A2, ckb-3, npp-18, tmed-10, egl-30, C53H9.4, eif-3.I, abtm-1, clec-104, ciao-1, W05H9.4, F54F2.6, Y43F8B.2, madd-3, rps-3A, ifet-1, sco-1, C01F1.6, rml-4, rsp-2, rsp-1, czw-1, F20D12.12,
otub-2, ubql-1, prp-31, pdi-3, mat-1, mog-4, pgap-1, ima-1, dvc-1, mai-2, T26G10.1, B0546.4, smc-4, F35G12.7, ubc-25, lin-66, Y65B4A.8, C09E7.4, lsy-2, Y48G10A.2, vps-37, mig-38, his-68, his-67, alg-5,
H05C05.2, F40F11.3, sec-61.G, F32D8.7, F32D8.13, F09C8.2, F02E11.7, ska-3, rps-12, ccar-1, AC8.3, AC8.10, egg-5, mrpl-40, attf-3, F54C4.4, athp-1, C44B9.3, T05A12.4, T05A12.3, pinn-1, rpl-18A, cyc-2.1, Y17G9B.5, snpc-4,
spcs-2, mrg-1, F13C5.2, spd-5, npp-6, cebp-1, pdl-1, wdr-83, din-1, B0286.1, pfs-2, agl-1, utx-1, supr-1, dnj-28, kin-29, lin-59, gei-4, agt-2, F09E5.3, arp-1, paa-1, nrde-2, npp-14, cel-1,
atad-3, F48E8.8, unc-33, lmp-1, F40E3.3, mtm-3, bag-1, rab-5, nmat-2, cey-1, slrp-1, pkhm-2, Y105C5A.1, rbc-2, ndua-8, Y54F10AM.15, twf-2, rpl-12, prp-19, mpk-2, lin-54, emb-1, K10D2.5, vps-32.1, icd-1,
C56C10.7, F57G12.1, hpo-29, hex-3, fbxb-85, tmie-1, AC8.11, dpy-23, Y39G8B.2, sas-5, piit-1, lsy-13, hxk-2, gtsf-1, cdk-9, ubc-6, aka-1, ints-8, algn-5, Y45G5AM.9, mrpl-28, rpn-7, nmt-1, ftt-2, F49C12.9,
hrpf-1, gpc-2, csnk-1, rsd-3, gpb-1, gldi-8, F44E5.17, phf-10, unc-112, snb-1, mekk-3, T24B8.7, fbxa-141, sop-2, cox-6B, nduc-2, Y71H2AM.20, tlf-1, cdk-8, krr-1, gei-6, eel-1, fbxa-75, sem-5, grk-1,
F19C6.2, ubxn-3, F53C11.5, tra-3, dld-1, nspg-9, F11C1.1, T09F3.2, gly-13, B0416.7, F54B11.5, vha-15, npl-4.1, fbxc-44, C16A11.2, suca-1, pcrg-1, E04F6.6, fbxl-2, set-21, rpl-7A, trap-2, ile-2, F32H2.11, unc-69,
unc-50, sas-7, ostf-4, hmgs-1, F25B4.4, his-6, his-5, his-39, tag-115, spt-16, rnp-6, rde-10, F46H5.2, txdc-9, popl-1, mrps-17, erd-2.2, dpff-1, rga-1, aars-1, nhr-47, dnj-19, unc-14, ins-13, smap-1,
tass-1, F41H10.3, math-33, erfa-3, nra-3, ubc-9, F29B9.7, F29B9.5, vha-8, nurf-1, nog-1, T07A9.15, C17H12.2, zip-2, maa-1, C18D11.3, ppk-2, fkb-7, B0511.12, Y59C2A.3, eor-2, cup-14, nsf-1, adr-1, nhr-49,
W09G10.9, nlp-4, F59C6.18, nhr-48, jtr-1, Y77E11A.7, col-85, pdhk-2, T28B8.1, hrpk-1, eif-3.B, hat-1, chst-1, M03C11.3, C41C4.9, hil-7, chd-7, kola-3, nol-10, cec-5, dlst-1, casc-3, T04F8.2, R148.3, arf-1,
mtss-1, mig-22, hrpr-1, xnp-1, cdk-7, F17E5.2, sys-1, siah-1, eif-3.C, spat-2, mecr-2, F13H8.2, B0205.9, wrt-3, xbp-1, npl-4.2, eif-3.L, nhr-15, nduf-9, his-18, his-17, frpr-13, Y53G8AL.4, F07H5.13, F59E12.6,
F59E12.15, rga-8, lin-15B, lgg-1, sucl-1, nmad-1, hach-1, vha-1, sqv-3, klp-18, cogc-2, dpy-27, rps-15A, polh-1, F53A3.7, lst-4, ile-1, rps-24, ric-19, pmlr-1, C32E8.4, F54D5.5, W04A8.6, rbpl-1, atfs-1,
rpl-13A, lias-1, grld-1, gmeb-1, cox-6C, nssp-37, Y76B12C.6, Y51B9A.5, C18B12.4, his-50, his-49, his-28, his-27, K06C4.1, F07B7.8, rpn-13, let-767, C56G2.9, spas-1, lem-4, Y55F3BR.11, snx-13, snr-1, ZK154.4, F07F6.8,
rfgp-2, F07F6.2, sax-1, bmy-1, tmem-24, R11G1.2, F09E5.11, pqn-15, Y55B1AR.2, let-413, dpy-26, clu-1, cct-7, prp-40, T10B5.4, hsp-12.3, F38E11.9, nhr-255, mdt-1.2, nep-26, mdt-22, clpp-1, Y92H12BM.1, Y48C3A.20, ceh-39,
T26C11.9, C06A6.2, F16B12.6, mig-5, cct-1, swsn-7, pvf-1, nars-1, Y39A3CL.7, dnbp-1, daf-19, C15H9.4, coel-1, ssb-1, hst-6, ain-2, pqn-21, ppm-1.A, smg-2, haf-6, syd-2, rpl-41.2, rpl-41.1, gnrr-1, rab-7,
mex-1, dhhc-9, W03C9.5, rbg-1, plp-2, fahd-1, ZK688.5, wwp-1, rpl-37A, icd-2, gsa-1, bop-1, sao-1, algn-13, R10D12.13, C02F12.8, rbr-2, Y71A12B.12, rfl-1, col-8, lgc-26, tag-267, tag-266, hmg-1.2, his-62,
his-61, cpsf-1, sld-2, larp-5, his-48, K10B2.4, F48B9.8, met-1, F10E7.5, C43E11.12, atg-18, his-56, his-55, his-46, his-45, ife-3, Y23H5B.3, W01D2.3, B0348.10, sqd-1, F39G3.3, strm-1, cic-1, lmd-1, idha-1,
eef-1A.2, npp-16, ndab-1, thoc-7, B0035.21, mrpl-37, lin-38, mcrs-1, glit-1, dnj-14, atp-1, ubc-12, rbm-3.2, rbm-3.1, ZC13.1, dpy-30, ntl-11, F36A2.7, pcaf-1, T22C1.11, rps-20, ekl-4, ndub-8, Y105E8A.14, Y20F4.4,
rps-19, pqn-59, nucb-1, hsr-9, evl-14, dcn-1, ttll-4, gclm-1, gst-27, gst-26, cct-8, Y55F3AR.2, sas-6, panl-3, lin-40, arl-5, adm-2, Y45F10D.7, unc-11, skp-1, sym-4, snr-4, C34C12.8, ttc-7, set-20,
ddp-1, Y57G11C.1130, F33G12.3, mdl-1, acs-13, snrp-40.1, F08G12.3, fnta-1, cogc-8, mask-1, dip-2, gmps-1, eor-1, cap-2, rsu-1, ets-5, cdk-11.2, dpl-1, F19F10.11, C50E3.5, sfxn-1.2, lir-3, snf-10, eat-6, dhhc-3,
myrf-1, swp-1, rpl-23, hmp-1, K04C1.2, ubr-4, micu-1, Y67H2A.2, car-1, atf-6, M01E5.4, F28H6.7, ril-1, hda-1, lgg-2, rtfo-1, K09G1.1, let-504, srrt-1, rbc-1, mog-3, F02C12.3, dhhc-10, F47D12.9, unc-84,
idh-2, C34F6.7, C34F6.5, K05C4.9, K05C4.8, rbm-39, nprt-1, twk-5, rps-27, rab-18, par-2, kbp-4, Y1A5A.1, picd-1, C36E8.6, W06H8.6, C14A11.9, agef-1, Y38C1AA.1, attf-2, F09G2.2, dnc-3, Y25C1A.8, K08F11.1, sec-61.A,
rps-18, coa-5, selt-1.1, lin-28, unc-40, npp-7, crls-1, bra-2, F23H11.5, taf-12, sri-5, rsr-1, klc-2, Y75B12B.11, VB0393L.2, syx-5, lin-13, F55A11.1, rpt-2, picc-1, nfm-1, aps-1, anmt-2, ttr-57, M02F4.2,
F46B3.23, F02E9.5, Y50D4A.5, Y50D4A.1, F22D6.8, pde-6, Y95B8A.6, bath-40, imp-2, enpl-1, cox-6A, R11.4, usp-39, nep-18, epg-9, dnj-13, F54D5.9, tag-294, simr-1, gob-1, epg-5, agns-1, C06A5.3, tim-1, lam-1,
Y75B8A.23, W03F8.4, wht-3, ubc-20, mxl-2, har-1, F59A6.11, F28F9.3, pdi-2, Y53G8AM.2, nsun-1, gex-2, viln-1, let-502, nas-10, gut-2, eea-1, uev-1, sor-3, sav-1, F39B2.3, rif-1.1, F11E6.10, tbc-1, sec-6,
prp-8, bath-42, flwr-1, B0303.4, exos-3, rpl-11.2, crt-1, rme-4, apm-3, pqn-70, T27A3.8, unc-73, rpl-17, hut-1, bath-38, aps-3, Y48G8AL.7, F52H3.11, F33H2.8, F33H2.3, top-2, npp-3, Y43F8C.3, D2096.7, teg-1,
nhr-32, mrpl-12, mcm-10, mans-3, Y39A1A.22, Y39A1A.21, Y39A1A.20, cku-80, R07E5.7, lit-1, enu-3.1, smrd-1, Y105E8A.20, fbxl-4, T26A8.4, pdtf-1, R13A5.7, snx-17, ucr-2.1, nmat-1, gsox-1, C06B8.7, tag-30, let-92, ech-2,
Y34B4A.2, par-5, M117.3, lin-46, R186.8, R186.3, set-26, arp-11, tsr-2, cbpl-1, zwl-1, unc-60, smgl-2, rsa-2, rgs-8.2, dot-1.1, Y37E11AM.2, F53E2.2, rpa-2, ZK1321.4, wdr-23, unc-108, spk-1, rheb-1, B0464.9,
memb-1, pab-2, vps-45, srd-43, seip-1, crh-1, let-526, hsp-16.49, hsp-16.11, gpap-1, eif-3.E, scpr-1, haf-9, W04B5.5, W04B5.3, zyg-8, his-64, his-63, arx-3, srpa-72, F08D12.12, mrps-21, jmjd-1.2, hsp-16.1, hel-1
